Organism: Caenorhabditis elegans
Source: Gene Ontology annotations
Aspect: molecular function
Evidence codes: IBA biological aspect of ancestor

Genes annotated directly: enables, IBA (4):
- snf-6 (Sodium-dependent acetylcholine transporter)
- snf-12 (Sodium-dependent transporter snf-12)
- snf-10 (Transporter)
- snf-1

Further genes annotated to more specific terms (15):
snf-2 eat-4 snf-11 snf-7 snf-5 snf-9 glt-7 glt-6 glt-5 glt-4 F56F4.3 snf-3 glt-3 C09E8.1 glt-1

GO term: amino acid:sodium symporter activity
Enables the transfer of a solute or solutes from one side of a membrane to the other according to the reaction: amino acid(out) + Na+(out) = amino acid(in) + Na+(in).
Identifier: GO:0005283
Synonyms: sodium/excitatory amino acid symporter activity; sodium:amino acid symporter activity
Parent terms: is a amino acid:monoatomic cation symporter activity; is a solute:sodium symporter activity
Child terms with annotated genes: neutral L-amino acid:sodium symporter activity (1); gamma-aminobutyric acid:sodium:chloride symporter activity (7); glutamate:sodium symporter activity (7)
